# EPHA8 (EPH receptor A8)

Organism: Homo sapiens
Source: KEA3, mentha library
Content: binding partners from mentha

Interacting proteins (15):
- AK4 (adenylate kinase 4)
- ANKS1A (ankyrin repeat and sterile alpha motif domain containing 1A)
- ANKS1B (ankyrin repeat and sterile alpha motif domain containing 1B)
- CBL (Cbl proto-oncogene)
- DARS2 (aspartyl-tRNA synthetase 2, mitochondrial)
- ENDOG (endonuclease G)
- FYN (FYN proto-oncogene, Src family tyrosine kinase)
- G3BP1 (G3BP stress granule assembly factor 1)
- HSCB (HscB mitochondrial iron-sulfur cluster cochaperone)
- LRRK1 (leucine rich repeat kinase 1)
- PIK3CG (phosphatidylinositol-4,5-bisphosphate 3-kinase catalytic subunit gamma)
- PKM (pyruvate kinase M1/2)
- PSMC5 (proteasome 26S subunit, ATPase 5)
- PTPRD (protein tyrosine phosphatase receptor type D)
- ZNF746 (zinc finger protein 746)
